Organism: Homo sapiens
Source: Harmonizome dataset PFOCR Pathway Figure Associations 2024
Set type: pathway
Association: protein-pathway associations extracted from figures in published literature
Measurement: association by literature curation

Genes (14):
- APOE (apolipoprotein E)
- BTG2 (BTG anti-proliferation factor 2)
- CSTA (cystatin A)
- EGR1 (early growth response 1)
- FOS (Fos proto-oncogene, AP-1 transcription factor subunit)
- IGFBP3 (insulin like growth factor binding protein 3)
- JUN (Jun proto-oncogene, AP-1 transcription factor subunit)
- MITF (melanocyte inducing transcription factor)
- NFIC (nuclear factor I C)
- SP3 (Sp3 transcription factor)
- SPARC (secreted protein acidic and cysteine rich)
- TAGLN (transgelin)
- TGM2 (transglutaminase 2)
- USF1 (upstream transcription factor 1)

Gene list: PMC2670830__F4
Signaling in pterygium (Pathway Figure Optical Character Recognition, )
Study: PMC2670830
Link: https://pfocr.wikipathways.org/figures/PMC2670830__F4.html
